Kinase: RPS6KC1 (ribosomal protein S6 kinase C1)
Species: Homo sapiens
Database: KEA3, mentha library
Content: binding partners from mentha

Interacting proteins (11):
VPS39 PBX2 VDR SPHK1 ETS1 HSP90AB1 DENND6A HSP90AA1 PRDX3 TGOLN2 IQGAP1
